Organism: Homo sapiens
Source: miEAA, GO Annotations mature

microRNAs (17):
- hsa-miR-128-3p
- hsa-miR-130b-3p
- hsa-miR-144-3p
- hsa-miR-145-5p
- hsa-miR-148a-3p
- hsa-miR-19b-3p
- hsa-miR-206
- hsa-miR-26a-5p
- hsa-miR-27a-3p
- hsa-miR-27b-3p
- hsa-miR-301b-3p
- hsa-miR-302a-3p
- hsa-miR-33a-5p
- hsa-miR-33b-5p
- hsa-miR-613
- hsa-miR-758-3p
- hsa-miR-9-5p

microRNA set: negative regulation of cholesterol efflux (GO:0090370)
